APIGENIN
Homo sapiens, DGIdb

Targets (27):
- MAPT (microtubule associated protein tau): DTC
- NFKB2 (nuclear factor kappa B subunit 2): DTC
- PPARG (peroxisome proliferator activated receptor gamma): DTC
- ESR1 (estrogen receptor 1): DTC
- NPSR1 (neuropeptide S receptor 1): DTC
- KDM4E (lysine demethylase 4E): DTC
- SMN1 (survival of motor neuron 1, telomeric): DTC
- APEX1 (apurinic/apyrimidinic endodeoxyribonuclease 1): DTC
- NR1H4 (nuclear receptor subfamily 1 group H member 4): DTC
- HPGD (15-hydroxyprostaglandin dehydrogenase): DTC
- RELA (RELA proto-oncogene, NF-kB subunit): DTC
- CYBB (cytochrome b-245 beta chain): DTC
- SMN2 (survival of motor neuron 2, centromeric): DTC
- POLK (DNA polymerase kappa): DTC
- NFE2L2 (NFE2 like bZIP transcription factor 2): DTC
- ALDH1A1 (aldehyde dehydrogenase 1 family member A1): DTC
- HSD17B10 (hydroxysteroid 17-beta dehydrogenase 10): DTC
- ALOX15 (arachidonate 15-lipoxygenase): DTC
- NR3C1 (nuclear receptor subfamily 3 group C member 1): DTC
- PPARD (peroxisome proliferator activated receptor delta): DTC
- BRCA1 (BRCA1 DNA repair associated): DTC
- NFKB1 (nuclear factor kappa B subunit 1): DTC
- CFTR (CF transmembrane conductance regulator): activator; GuideToPharmacology
- CYP2C19 (cytochrome P450 family 2 subfamily C member 19): DTC
- HIF1A (hypoxia inducible factor 1 subunit alpha): DTC
- CYP1A2 (cytochrome P450 family 1 subfamily A member 2): DTC
- CYP3A4 (cytochrome P450 family 3 subfamily A member 4): DTC
